Organism: Mus musculus
Source: MSigDB 2026.2.Mm, GO biological process

Members (730):
Cadm3, Psd, Colq, Tnc, Dock4, Shisa6, Crkl, Ptprf, Ptprs, Plxnc1, Ins2, Nptxr, Grin2b, Glra3, Bcan, Nrp1, Nlgn1, Gsk3b, C1qa, Gria2, Dlg4, Arc, Map2k4, Add2, Ckap5,
Pdzrn3, Zdhhc17, Ogt, Snx27, Gabrb2, Palld, Lrfn3, Nlgn4l, Cntn5, Dixdc1, C1qb, Lnx1, Trem2, Afdn, Slitrk4, Cdh8, Htr1a, Ky, Igsf11, Slc7a11, Slc30a1, Ctnnb1, Slit1, Dlgap3, Adgrb1,
Pten, Dgkz, Erbb2, Ppp1r9a, Cyfip1, Hip1r, Dock7, Ints6, Map1b, Prickle1, Grin1, Abhd17a, Akap5, Nrxn1, Erc1, Mesd, Vezt, Ccdc141, Shisa7, Pdlim5, Camk1, Mapre3, Rps6ka5, Rap1b, Anapc2,
Slitrk1, Disc1, Nedd9, Chrnb2, Grip2, Nedd4, Filip1, Lzts3, Cc2d1a, Gabra2, Homer1, Lrfn1, Dlgap1, Dhx36, Nefl, Rest, Nsf, Il1rapl2, Zdhhc12, Psen2, Reln, Slc25a46, Arhgap33, Rph3a, Robo2,
Lrp8, Sparcl1, Cntn6, Zfp365, Bhlhb9, Snta1, Sez6, Dip2a, Grid2, Lrrk2, Crmp1, Rtn4, Ank3, Nedd4l, Srgap3, Lrrn3, Sema3e, Kif2c, Srcin1, Egln1, Lrrtm4, Arhgef9, Sptbn2, Clstn3, Fyn,
Kif5b, Kcnk13, Abi2, Abi3, Chd4, Numb, Septin11, Col4a5, Slc12a5, Pcdh17, Mink1, Pgrmc1, Rheb, Dock10, Slitrk5, Lgmn, Tiam1, Epha5, Epha7, Arhgef15, Abi3bp, Chrnb1, Igsf9, Nptx1, Lingo2,
Grid1, Gabrb3, Elfn2, Negr1, C5ar1, Itgb1, Mpp2, Drd2, Tubb5, App, Samd4, Ppfia4, Mapt, Insr, Pacsin1, Stau2, Syngap1, Dmpk, Cux2, Cdh1, Il10, Eif4g1, Gria1, Lrtm1, Wasl,
P2rx2, Ctnna2, Gphn, Cdk5, Npas4, Plppr4, Flrt3, Exoc7, Adgrf1, Igf1r, Mdga1, Mycbp2, Ppfia2, Itga3, Drp2, Sema4d, Afg3l2, Gabra4, Snapin, Rac1, Bcas2, Csmd2, Glrb, Flna, Adgrl3,
Dtnbp1, Nfatc4, Cntn2, Chrna1, Ephb3, 2610042L04Rik, Etv5, Prmt8, C1ql3, Ywhaz, Rac3, Atp2b2, Sema3f, Rapsn, Ssh1, Lama1, Insyn1, Tanc1, Cbln2, Frmpd4, Map2k1, Strn4, Vcp, Iqsec1, Sez6l2,
Iglon5, Xlr4a, Oxtr, Ccdc39, Fgfr1, Dctn1, Grin2a, Enah, Cx3cr1, Actr2, Wasf3, Lrrtm1, Igsf21, Gpr158, Lamb2, Cript, Slitrk6, Lrrc4, C1ql2, Adam10, Sdk1, C1ql4, Nptn, Sncb, Plxnb2,
Fam107a, Gabrg3, Mrtfa, St8sia2, Cttn, Pcdhgc3, Snca, Cntnap1, Gna13, Il10ra, Pcdh7, Unc13a, Kcnj8, Cdh6, Lats1, Abl1, Plxnb1, Ube2v2, Arhgap12, Pik3r1, Tanc2, Sdcbp, Zdhhc2, Ptk2, Mef2c,
Sema4c, Cadm4, Cap2, Dact1, Slitrk2, Cast, Plxna2, Hdac6, Asap1, Ezr, Pick1, Mapk14, Lin7a, Rab29, Nbea, Ptk2b, Prrt1, Cdc42, Adgrb3, Agap1, Cacna1a, Prkca, Sort1, Lin7b, Slc18a3,
Ago2, Pcdhgc5, Lrtm2, Cyfip2, Gpc4, Arf6, Arf1, Kif1a, Vldlr, Bdnf, Nae1, Tuba1a, Nfasc, Dnaja3, Septin7, Gabra6, Sigmar1, Fzd1, Arhgap22, Gabra5, Ppfia3, Apoe, Elavl2, Snap91, Asic2,
Prnp, Crk, Ppfibp1, Podxl, Raf1, Vps35, Mecp2, Chmp2b, Adgrl2, Sipa1l1, Fgf13, Ins1, Gabra3, Cadm2, Nfia, Arhgap44, Nedd8, Pum2, Cabp1, Prickle2, Lrrtm2, Tsc1, Plxnb3, Col4a1, Ghsr,
Pcdh8, Ppp1r9b, Fgfr2, Cttnbp2, Palm, Tenm1, Magi2, Sema7a, Elfn1, Mdga2, Actn2, Rims1, Chrd, Sorbs2, Ptprd, Gabre, Gabra1, Dclk1, Arhgap4, Smad3, Limk1, Daam1, Lmx1b, Ntng2, Mfn2,
Stk38, Actn1, Psen1, Cacna2d2, Mark2, Cabp7, C1qtnf3, Ncan, Mfn1, Wasf2, Gabpa, Dag1, Git1, Cpne6, Cnksr2, Sez6l, Zdhhc15, Sybu, Plxna4, Efhc2, Phactr1, Pfn1, Casp3, Rims4, Actbl2,
Erbb3, Vstm5, Rab3a, Dgkb, Sema4a, Myo9a, Cit, Pdgfb, Pak3, Cask, Efnb1, Wnt7a, Cdh9, Dscam, Ephb1, Slit2, Zc4h2, Lgi2, Il1rap, Cdkl5, Kirrel3, Iqsec2, Nrg2, Sptb, Ntrk2,
Neurod2, Rock1, Gja10, Ina, Syn2, Dlg3, Sncg, Myh10, Lrfn5, Tln2, Caprin2, Setd5, Ror2, Unc13b, Cbln3, Wnt5a, Amot, Spg11, Arhgef7, Grin3a, Lamc1, Itgb3, Robo1, Abhd17c, Efnb3,
C1ql1, Gdnf, Sptbn4, Rims2, Xlr4b, Six4, Lrrc4c, Epha3, Nrxn2, Syn1, Stk38l, Cntnap4, Sh3gl2, Rab17, Cdh10, Ptpro, Nectin3, Tlr2, Caps2, Actr3, Fbxo45, Fcgr2b, Lzts1, Stau1, Lin7c,
Xlr3b, Abhd17b, Egflam, Acte1, Ctnnd2, Dpysl2, Agrn, Gsg1l, Farp1, Baiap2, Slc8a2, Nos1ap, Senp1, Marcks, Pafah1b1, Tnr, Dab2ip, Slc6a1, Frrs1l, Chat, Adgrg1, Lhfpl4, Sarm1, Hapln4, Klk8,
Sdc2, Fgf7, Gabrg1, Dock1, Iqsec3, Arf4, Prmt3, Pcdhgc4, Rab39b, Rer1, Shank2, F2r, Dcx, Dipk1c, Picalm, Clstn2, Get1, Rims3, Iqgap1, Efna1, Sema3a, Tenm4, Pls3, Gnpat, Plxna3,
Ptprt, Cdc20, Nrn1, Hspa8, Ube3b, Ntrk3, Cacng2, Xkr8, Mapk8, Dlgap4, Dkk1, Grm5, Carmil3, Epha4, Plxnd1, Srpx2, Cd47, Clasp2, Pin1, Hnrnpm, Slitrk3, Cln3, Taok2, Vhl, Syn3,
Cap1, Nrcam, Lamb1, Actb, Nlgn3, Lrrtm3, Cacnb4, Ppfia1, Adgrl1, Nrxn3, Nf1, Cbln4, Opa1, Usp9x, Ptn, Rhog, Il1rapl1, Cntnap2, Eef1a2, Nrp2, Map1a, Chrdl1, Arhgap32, C3, Chrna7,
Rhob, Rhoa, Dlg2, Camk2b, Mrtfb, Icam5, Pak1, Crtac1, Gap43, Numbl, Nefh, Wasf1, Rapgef4, C1qc, Syndig1, Lsamp, Actg1, Nectin1, Caprin1, Bsn, Nckipsd, Arhgap39, Lrfn2, Abl2, Zdhhc8,
Musk, Erbb4, Dnm1l, Itgam, Myo5b, Slc1a1, Cpeb3, Dab1, Srgap2, Dok7, Gabrg2, Cdh2, Zmynd8, Myo5a, Ntng1, Lama5, Oxt, Drd1, Grm6, Sparc, Apbb1, Erc2, Itpka, Cntnap3, Ppfibp2,
Elmo1, L1cam, Nrg3, Cd2ap, Htr4, Neurl1a, Nrg1, Slc9a6, Grn, Ptpn1, Pdzd11, Lrit1, Strn, Fzd9, Thbs2, Plxna1, Cfl1, Rbmx, Camkv, Sdf4, Ngef, Rap2a, Rock2, Lmx1a, Ube2m,
Flrt2, Tnf, Myo6, Dvl1, Als2, Dbnl, Tenm3, Ephb2, Ntm, Vangl2, Elmo2, Shank1, Ctbp2, Pclo, Cadm1, Wnt7b, Ptpn13, Mark1, Clstn1, Igsf9b, Ghrl, Gpm6a, Trim47, Kalrn, Lrp4,
Traf6, Zfp804a, Slc8a3, Dbn1, Tenm2, Cd44, Cacna1s, Large1, Lrit3, Nlgn2, Mmp9, Ophn1, Shank3, Lrrn1, Eef2k, Appl1, Lrrc4b, Actn4, Efna5, Fzd5, Utrn, Efnb2, Dlg1, Ache, Fgf22,
Opcml, Akt1, Rtn4r, Sorbs1, S1pr2, Tsc2, Six1, Cdk5r1, Cacna2d3, Rimbp2, Ntn1, Asic1, Pfn2, Srgap1, Pdxp, Dlg5, Caskin1, Wnt3a, Mtmr2, Sdk2, Tmem108, Lrfn4, Cbln1, Rapgef2, Ube3a,
Itsn1, Hmcn2, Adnp, Pmp22, Dnm3

Gene set: GOBP_SYNAPSE_ORGANIZATION
synapse organization
Exact source: GO:0050808
